# NAGPA

Organism: Homo sapiens
Source: Harmonizome dataset Pathway Commons Protein-Protein Interactions
Set type: interacting protein
Association: protein-protein associations from low-throughput or high-throughput protein-protein interaction data
Measurement: association by data aggregation

N-acetylglucosamine-1-phosphodiester alpha-N-acetylglucosaminidase. Hydrolases are transported to lysosomes after binding to mannose 6-phosphate receptors in the trans-Golgi network. This gene encodes the enzyme that catalyzes the second step in the formation of the mannose 6-phosphate recognition marker on lysosomal hydrolases. Commonly known as 'uncovering enzyme' or UCE, this enzyme removes N-acetyl-D-glucosamine (GlcNAc) residues from GlcNAc-alpha-P-mannose moieties and thereby produces the recognition marker. This reaction most likely occurs in the trans-Golgi network. This enzyme functions as a homotetramer of two disulfide-linked homodimers. In addition to having an N-terminal signal peptide, the protein's C-terminus contains multiple signals for trafficking it between lysosomes, the plasma membrane, and trans-Golgi network. [provided by RefSeq, Jul 2008] (NCBI Entrez Gene Database, 51172)

Genes (9):
AP2A1 ZHX2 MYC TAF1 DEGS1 EPS15 MAX E2F1 FURIN

Link: http://www.ncbi.nlm.nih.gov/gene/51172
